Organism: Homo sapiens
Source: Alliance of Genome Resources disease annotations
Evidence codes: IAGP association of genotype and phenotype; IDA direct assay; IEA electronic annotation; IEP expression pattern; IMP mutant phenotype

Associated genes (20):
- TLR2 (toll like receptor 2): implicated, IAGP PMID:26493630
- CSF3 (colony stimulating factor 3): implicated, IDA PMID:8656607
- A2M (alpha-2-macroglobulin): marker via orthology, IEA based on A2m (Rno)
- ALDOB (aldolase, fructose-bisphosphate B): marker via orthology, IEA based on Aldob (Rno)
- FOXP1 (forkhead box P1): implicated, IMP PMID:18799727
- ADA (adenosine deaminase): implicated via orthology, IEA based on Ada (Rno)
- ESR1 (estrogen receptor 1): implicated via orthology, IEA based on Esr1 (Rno)
- MIR155 (microRNA 155): marker, IEP PMID:28074870
- GSTP1 (glutathione S-transferase pi 1): implicated, IMP PMID:18962899
- PLAU (plasminogen activator, urokinase): implicated, IDA PMID:18571586
- NPPA (natriuretic peptide A): implicated, IDA PMID:23422200
- SERPINF1 (serpin family F member 1): marker, IEP PMID:8869327
- CCL4L2 (C-C motif chemokine ligand 4 like 2): marker, IEP PMID:24797975
- XDH (xanthine dehydrogenase): marker via orthology, IEA based on Xdh (Rno)
- GUSB (glucuronidase beta): marker via orthology, IEA based on Gusb (Rno)
- ESR2 (estrogen receptor 2): implicated via orthology, IEA based on Esr2 (Rno)
- TNF (tumor necrosis factor): marker via orthology, IEA based on Tnf (Rno) | marker, IEP PMID:26601826
- PLAT (plasminogen activator, tissue type): implicated, IDA PMID:18571586
- BECN1 (beclin 1): marker via orthology, IEA based on Becn1 (Rno)
- IL6 (interleukin 6): marker via orthology, IEA based on Il6 (Rno) | marker, IEP PMID:26601826

Disease: peritonitis
A gastrointestinal system disease that involves inflammation of the peritoneum resulting from perforation of the gastrointestinal tract, which produces immediate chemical inflammation followed shortly by infection from intestinal organisms. Peritonitis can also result from appendicitis, diverticulitis, strangulating intestinal obstruction, pancreatitis, pelvic inflammatory disease, mesenteric ischemia, intraperitoneal blood, barium, or peritoneo-systemic shunts, drains, and dialysis catheters in the peritoneal cavity. The symptoms include abdominal pain and tenderness, fever, fluid in the abdomen, nausea, vomiting and low urine output.
Identifier: DOID:8283
Synonyms: acute generalized peritonitis; primary bacterial peritonitis; primary peritonitis; Retractile mesenteritis; sclerosing mesenteritis; secondary peritonitis
Parent terms: is a Intraabdominal Infections; is a Peritoneal Diseases
